Organism: Homo sapiens
Source: Harmonizome dataset GDSC Cell Line Gene Expression Profiles
Set type: cell line
Association: gene-cell line associations by differential expression of gene across cell lines
Measurement: gene expression by microarray

High expression (322):
PNPLA2 CLTB SULT1C2 RASSF7 CLDN18 MAGI1 FER1L4 SNX9 TRIM31 PKN2 RUFY2 ATG13 UST IFT74 MUC4 CTSE TMBIM1 VILL FKSG49 FDFT1 LMO4 CDC42BPA SIRT7 MLLT3 MUC5AC
STK38L RNASE1 ARL14 TSG101 TMUB2 TJP2 FMR1 KCTD14 LRRC1 MYD88 HSPG2 RNF39 PADI1 ACAA1 CDK5RAP3 GORASP1 NSD3 LPCAT4 CTNND1 SIGLEC15 MECOM EZR ASAP2 PLA2G10 TRAK1
MAP4K3 VPS37B GSDMB MYO6 PAN2 EPS8L3 NMU PTGIS GCC2 ERCC5 NDUFC2 ELF4 SH2D3A ALDH1L1 EPS8L1 PLAAT3 NTAN1 BCAS1 BLCAP SYTL2 BECN1 EPB41L1 RPS6 KIF13B CHST4
NADSYN1 MYH14 AGPAT3 TJP3 TRADD ATP9B CD2AP TNFRSF21 LMO7 FPR3 TCIRG1 EML3 BLTP1 SIPA1L1 ADGRF1 ACAD10 MBTD1 BHLHE41 GATA4 ZFAND5 ONECUT2 MAP3K13 REN TJP1 GCN1
ANXA10 TSPAN2 SLC6A14 PTK6 DAPK2 PIK3C2B SKIL EPHA1 ZNF587 WDR59 CYP3A5 LLGL2 LGMN WASL PLEKHM1 AGBL2 N4BP1 PSMB1 RECQL5 FA2H ADAM9 PIK3C2G ITGB4 WNT8B SKAP2
ANKZF1 EPHA2 SLC44A4 GPX3 NAA40 CYP2C9 ALS2CL CEACAM7 TSNAXIP1 PMEPA1 ITGB6 NFATC2IP TAFAZZIN FBXL2 ITPR3 EXOC1 RAPGEFL1 ACOX1 CLINT1 SIGLEC6 STYK1 SLC16A5 ZNF224 SIM2 PLEKHG6
ZNF37BP ANXA11 ABCA7 KRT7 GALNT1 FBXW10B KLF2 SLC15A1 SVIL SIGIRR INTS3 PPARG RNPEPL1 TRPC5 POU2F3 ELMO3 OXSR1 BACH1 ERN2 SLC22A13 SCTR TSPAN15 TNFSF11 CD55 GNE
TSEN2 LEP HSD17B2 LRTM1 PPFIBP2 DLG3 MUC1 CYLC1 TMC7 EPS8L2 SPTAN1 SLC25A16 TMC5 DRD1 RPS6KB1 ABHD2 CD151 TNK2 FETUB CTSB GAK OXNAD1 PRSS22 SLC22A5 HNRNPH2
FZD4 SEMA4G RHOF SNRNP35 FUT3 CCNL1 VGLL1 PRKACB TRAF4 UNC93B1 MCM3AP DAPK1 TAGLN2 SPAG8 TNFAIP2 IL1R2 SCN5A CFHR2 TFF2 TMEM51 PGF POLL GGA3 ZDHHC13 CYP2C18
RAP2B LRRFIP1 NR2C1 LRP5 SPICE1 TNP2 PCSK7 TOB1 DNM2 MYOM1 KLF3 WDR48 PIM1 HDAC7 CLIC5 CRYGC NCOR2 FAM120A FLNB ITPRID2 KHDC4 CDC42EP4 S100A6 H2AJ OR7E47P
LILRB2 CDC14B HPR DAPP1 STK38 CHKA TMEM94 CTTN PARP12 UGT1A10 ATP8B1 IGF2BP2 RNF10 H4C13 APOC4 DDX5 BTBD7 NEMF ANO1 SLC37A1 ZCWPW1 MADD GATA6 CAMK2G HOXB3
UBA7 FLJ20712 ARFIP1 LDLR TNNI2 PDE4C SDF2 PBXIP1 AKAP8 GDI1 CNKSR2 ZNF217 CEP290 KIR2DL1 IL18 CTDSPL EHBP1L1 QSOX1 VASP BAIAP2 GOLGA3 RPL37A PLAC8 CHRNB1 NOMO3
RBM4 ACSL5 SEMA3B PLCB3 NT5C2 DTX4 TUFT1 AHNAK RBL2 VEZT TCF7L2 NPEPPS RALGPS2 TAX1BP3 LASP1 TIAL1 PTPRH FRYL LGALS9 KATNIP PDXK CBLIF

Low expression (225):
PALS2, ATP5F1B, CDK4, HIGD2A, CYC1, SLC25A15, HINT1, PCBP2, NDUFB3, RWDD1, BCL2, PSMD8, NRBF2, PUM3, EDAR, ST3GAL5, GSK3A, ASF1A, SCARA3, ZNF473, DRG1, PHF14, ZRSR2P1, CCT4, ORC5,
PBX3, HNRNPA0, TSR2, SLCO2B1, GLYAT, ACOT7, BCL11A, CCT7, PRDX4, PDK3, FZD1, GRM6, FASTKD5, FAHD2A, KDELR1, UBE2M, POLR2F, ASNSD1, AR, ALKBH1, DNAJC6, CSNK2A1, UQCRFS1, NXT1, RCHY1,
PCBP1, LSM2, APOO, DLEU1, PCNP, ZNF281, CCDC121, PRKAG1, RAD23B, SAP30, DR1, RPL23AP7, H4C4, H4C6, TMEM38B, OLFML3, HILPDA, YIPF4, USP1, CYP2B6, PTP4A3, PCGF1, POLR3F, SLC35E3, IFT81,
HSPA9, UXT, STK16, DLX2, UNC50, ARSB, ARL2BP, CRHR1, CR2, DTNA, LRRTM4, RNF115, ATF1, SIRT1, TXK, SCUBE2, CSF1R, DPM2, SMO, ADSL, HCCS, SLC25A6, OCLM, CAD, ATAD3A,
PQBP1, AGPAT5, SURF2, AKR1A1, RIMS3, ZNF571, NEUROD2, SLC25A40, ATP6V1B2, FANCE, RAD1, GPI, HS2ST1, PDHA1, COPS8, FCGR2C, CYCS, ZNF586, CCR1, MYH10, SKP2, VKORC1, OLAH, SNRPB2, DLX4,
TRPA1, FRMD4A, SLC26A2, FBXW11, TMX4, SLC25A12, PRKRA, NXN, RAB3GAP2, HADHA, TIMM9, OLFM1, LINC00339, DNAJA3, DGUOK, COXFA4, ATP6V1F, RASSF1, SAXO6, FUS, INTS12, HNRNPAB, ZNF35, AZIN1, H2AC17,
KIF2A, NOVA1, CHGB, CUTC, SNX17, METTL3, KANK1, DYRK3, CPA4, FMOD, NUP155, SNRNP27, MPP2, RIMS2, USP14, MTMR6, LSM1, KAT7, CDK16, SUPT16H, SEPTIN7, DUSP12, TONSL, DPH5, PRCP,
CLEC11A, LIG3, MICOS10P1, SPRR1B, CASD1, RABEPK, MTERF3, RCAN2, CHCHD2, CSF1, PAQR3, SLC1A4, PRAF2, H2BC10, CNPY2, ZFP30, P2RX4, ZNF318, PPM1A, HSD17B10, SAMSN1, SLC1A2, MYO5A, YWHAQ, SMAD5,
PAX8, MAP3K2, MRPL22, SNRNP40, UBFD1, MRPS2, NDUFA10, NOTCH1, BRIX1, PTGS1, PRPS1, PSMD14, LSM5, TXNDC5, ZFP64, SMYD3, SGMS1, CD247, OSBPL8, LRRC15, SPEG, ELP3, NOC3L, RIOK2, PPP4R3B

Gene list: HuP-T4
